Gene set: GOMF_LYSOPHOSPHATIDIC_ACID_PHOSPHATASE_ACTIVITY
Species: Homo sapiens
Database: MSigDB 2026.2.Hs, GO molecular function
Description: lysophosphatidic acid phosphatase activity
Exact source: GO:0052642

Members (7):
- ACP6 (acid phosphatase 6, lysophosphatidic)
- PLPP5 (phospholipid phosphatase 5)
- PLPP1 (phospholipid phosphatase 1)
- PLPP6 (phospholipid phosphatase 6)
- EPHX2 (epoxide hydrolase 2)
- PLPP4 (phospholipid phosphatase 4)
- ACP3 (acid phosphatase 3)
